# NDH-1 iModulon

Organism: Escherichia coli K-12 MG1655
Source: iModulonDB, dataset precise1k
Method: independent component analysis of an RNA expression compendium
Expression variance explained: 0.17%

Member genes:
- sodB (b1656): superoxide dismutase (Fe) [Energy production and conversion]
- mqo (b2210): malate:quinone oxidoreductase [Energy production and conversion]
- nuoN (b2276): NADH:quinone oxidoreductase subunit N [Energy production and conversion]
- nuoM (b2277): NADH:quinone oxidoreductase subunit M [Energy production and conversion]
- nuoL (b2278): NADH:quinone oxidoreductase subunit L [Energy production and conversion]
- nuoK (b2279): NADH:quinone oxidoreductase subunit K [Energy production and conversion]
- nuoJ (b2280): NADH:quinone oxidoreductase subunit J [Energy production and conversion]
- nuoI (b2281): NADH:quinone oxidoreductase subunit I [Energy production and conversion]
- nuoH (b2282): NADH:quinone oxidoreductase subunit H [Energy production and conversion]
- nuoG (b2283): NADH:quinone oxidoreductase subunit G [Energy production and conversion]
- nuoF (b2284): NADH:quinone oxidoreductase subunit F [Energy production and conversion]
- ubiC (b4039): chorismate lyase [Coenzyme transport and metabolism]

Regulator: NarL and ArcA and IHF and Fnr and Fis and ryhB
Function: NADH:ubiquinone oxidoreductase I: electron transfer from NADH to quinone pool, proton electrochemical gradient generation for aerobic and anaerobic respiration
Category: Uncharacterized
Overlap with the known regulon: precision 75%, recall 69%
